intracellular organelle lumen
Xenopus laevis, Gene Ontology annotations

An organelle lumen that is part of an intracellular organelle.

Identifier: GO:0070013
Parent terms: is a organelle lumen; part of intracellular organelle
Child terms with annotated genes: mitochondrial matrix (215); vacuolar lumen (11); endoplasmic reticulum lumen (63); Golgi lumen (8); endosome lumen (1); microbody lumen (14); organelle envelope lumen (54); nuclear lumen (913); cytoplasmic vesicle lumen (5)
Aspect: cellular component
Further genes annotated only to more specific terms: 1266
Evidence codes: IEA electronic annotation

Genes annotated directly: located in, IEA (12):
txndc5.S, mettl17.L, trap1.L, tfam.L, mrps9.L, trap1.S, brca1.L, tsfm.L, nbr1.S, txndc5.L, sumf1.L, nbr1.L
